negative regulation of monocyte chemotaxis
Canis lupus familiaris, Gene Ontology annotations

Any process that decreases the frequency, rate, or extent of monocyte chemotaxis.

Identifier: GO:0090027
Parent terms: is a negative regulation of leukocyte chemotaxis; is a negative regulation of mononuclear cell migration; is a regulation of monocyte chemotaxis
Regulates: negatively regulates monocyte chemotaxis
Aspect: biological process
Evidence codes: IEA electronic annotation

Genes annotated directly (2):
- DUSP1 (dual specificity phosphatase 1): involved in, IEA
- NBL1 (NBL1, DAN family BMP antagonist): involved in, IEA
